MCM3AP
Homo sapiens, Harmonizome dataset Pathway Commons Protein-Protein Interactions

minichromosome maintenance complex component 3 associated protein. The minichromosome maintenance protein 3 (MCM3) is one of the MCM proteins essential for the initiation of DNA replication. The protein encoded by this gene is a MCM3 binding protein. It was reported to have phosphorylation-dependent DNA-primase activity, which was up-regulated in antigen immunization induced germinal center. This protein was demonstrated to be an acetyltransferase that acetylates MCM3 and plays a role in DNA replication. The mutagenesis of a nuclear localization signal of MCM3 affects the binding of this protein with MCM3, suggesting that this protein may also facilitate MCM3 nuclear localization. This gene is expressed in the brain or in neuronal tissue. An allelic variant encoding amino acid Lys at 915, instead of conserved Glu, has been identified in patients with mild intellectual disability. [provided by RefSeq, Jan 2014] (NCBI Entrez Gene Database, 8888)

Link: http://www.ncbi.nlm.nih.gov/gene/8888
Set type: interacting protein
Association: protein-protein associations from low-throughput or high-throughput protein-protein interaction data
Measurement: association by data aggregation

Genes (27):
TMEM216, CELSR3, POLR2G, SIRAL1, CDC42, ENY2, PCID2, SEM1, TSC22D1, MCM3, TRIB3, SMAD9, SMAD3, UBC, SUV39H2, CRMP1, CDC25A, TERF2, SIRT7, CLSTN1, NUDT5, CDC73, RAC1, EP300, LMNA,
TAF1D, APC
